GO term: photoperiodism
Species: Dictyostelium discoideum
Database: Gene Ontology annotations
Description: Any process that results in a change in state or activity of an organism (in terms of movement, secretion, enzyme production, gene expression, etc.) as a result of detection of, or exposure to, a period of light or dark of a given length, measured relative to a particular duration known as the 'critical day length'. The critical day length varies between species.
Identifier: GO:0009648
Synonyms: response to day length; response to night length; response to photoperiod
Parent terms: is a response to light stimulus
Child terms with annotated genes: entrainment of circadian clock by photoperiod (1)
Aspect: biological process
Evidence codes: IEA electronic annotation

Genes annotated directly (1):
- u2af1 (CCHC-type zinc finger-containing protein): involved in, IEA

Further genes annotated to more specific terms (1):
DDB_G0290985
